Organism: Homo sapiens
Source: Harmonizome dataset HMDB Metabolites of Enzymes
Set type: metabolite
Association: protein-metabolite associations by manual literature curation
Measurement: association by literature curation

Genes (77):
- ABCB4 (ATP binding cassette subfamily B member 4)
- APOA5 (apolipoprotein A5)
- ARFGAP1 (ARF GTPase activating protein 1)
- ATP10A (ATPase phospholipid transporting 10A (putative))
- ATP10B (ATPase phospholipid transporting 10B (putative))
- ATP10D (ATPase phospholipid transporting 10D (putative))
- ATP11A (ATPase phospholipid transporting 11A)
- ATP11B (ATPase phospholipid transporting 11B (putative))
- ATP11C (ATPase phospholipid transporting 11C (ATP11C blood group))
- ATP8A1 (ATPase phospholipid transporting 8A1)
- ATP8A2 (ATPase phospholipid transporting 8A2)
- ATP8B1 (ATPase phospholipid transporting 8B1)
- ATP8B2 (ATPase phospholipid transporting 8B2)
- ATP8B3 (ATPase phospholipid transporting 8B3)
- ATP8B4 (ATPase phospholipid transporting 8B4 (putative))
- ATP9A (ATPase phospholipid transporting 9A)
- BDH1 (3-hydroxybutyrate dehydrogenase 1)
- CEPT1 (choline/ethanolamine phosphotransferase 1)
- CHKA (choline kinase alpha)
- CHPT1 (choline phosphotransferase 1)
- CLC (Charcot-Leyden crystal galectin)
- LCAT (lecithin-cholesterol acyltransferase)
- LPCAT1 (lysophosphatidylcholine acyltransferase 1)
- LPCAT2 (lysophosphatidylcholine acyltransferase 2)
- LPCAT3 (lysophosphatidylcholine acyltransferase 3)
- LRAT (lecithin retinol acyltransferase)
- LYPLA1 (lysophospholipase 1)
- LYPLA2 (lysophospholipase 2)
- MOGAT2 (monoacylglycerol O-acyltransferase 2)
- PCTP (phosphatidylcholine transfer protein)
- PCYT1A (phosphate cytidylyltransferase 1A, choline)
- PCYT1B (phosphate cytidylyltransferase 1B, choline)
- PEBP1 (phosphatidylethanolamine binding protein 1)
- PEBP4 (phosphatidylethanolamine binding protein 4)
- PEMT (phosphatidylethanolamine N-methyltransferase)
- PITPNA (phosphatidylinositol transfer protein alpha)
- PITPNB (phosphatidylinositol transfer protein beta)
- PITPNM1 (phosphatidylinositol transfer protein membrane associated 1)
- PITPNM2 (phosphatidylinositol transfer protein membrane associated 2)
- PITPNM3 (PITPNM family member 3)
- PLA2G10 (phospholipase A2 group X)
- PLA2G12A (phospholipase A2 group XIIA)
- PLA2G12B (phospholipase A2 group XIIB)
- PLA2G15 (phospholipase A2 group XV)
- PLA2G1B (phospholipase A2 group IB)
- PLA2G2A (phospholipase A2 group IIA)
- PLA2G2C (phospholipase A2 group IIC)
- PLA2G2D (phospholipase A2 group IID)
- PLA2G2E (phospholipase A2 group IIE)
- PLA2G2F (phospholipase A2 group IIF)
- PLA2G3 (phospholipase A2 group III)
- PLA2G4A (phospholipase A2 group IVA)
- PLA2G4B (phospholipase A2 group IVB)
- PLA2G4C (phospholipase A2 group IVC)
- PLA2G4D (phospholipase A2 group IVD)
- PLA2G4E (phospholipase A2 group IVE)
- PLA2G4F (phospholipase A2 group IVF)
- PLA2G5 (phospholipase A2 group V)
- PLA2G6 (phospholipase A2 group VI)
- PLB1 (phospholipase B1)
- PLCD3 (phospholipase C delta 3)
- PLD1 (phospholipase D1)
- PLD2 (phospholipase D2)
- PLD3 (phospholipase D family member 3)
- PLD4 (phospholipase D family member 4)
- PLD6 (phospholipase D family member 6)
- PLSCR1 (phospholipid scramblase 1)
- PLSCR2 (phospholipid scramblase 2)
- PLSCR3 (phospholipid scramblase 3)
- PLSCR4 (phospholipid scramblase 4)
- PLSCR5 (phospholipid scramblase family member 5)
- PLTP (phospholipid transfer protein)
- PNPLA6 (patatin like domain 6, lysophospholipase)
- PTDSS1 (phosphatidylserine synthase 1)
- SCGB1A1 (secretoglobin family 1A member 1)
- SGMS1 (sphingomyelin synthase 1)
- SGMS2 (sphingomyelin synthase 2)

Gene list: PC(18:1(9Z)/18:1(11Z))
Link: http://www.hmdb.ca/metabolites/HMDB08103
